# dexlansoprazole

Organism: Homo sapiens
Source: DSigDB
Evidence: approved drug, PubChem bioassay activity

Targets (2):
- ATP4A (ATPase H+/K+ transporting subunit alpha)
- ATP4B (ATPase H+/K+ transporting subunit beta)
